Organism: Mus musculus
Source: CellMarker 2.0
Tissue: Intestine
Condition: normal

Marker genes (8):
- Cdh1 (cadherin 1): experiment (PMID 31019301)
- Tac1 (tachykinin 1): experiment (PMID 34031373)
- Krt20 (keratin 20): experiment (PMID 31019301)
- Vil1 (villin 1): experiment (PMID 31019301)
- Cldn7 (claudin 7): experiment (PMID 31019301)
- Sh2d6 (SH2 domain containing 6): experiment (PMID 35320705)
- Epcam (epithelial cell adhesion molecule): experiment (PMID 33306673)
- Krt19 (keratin 19): experiment (PMID 33306673)

Cell type: Epithelial cell, Intestine
Cell Ontology: CL:0000066
Papers: Single-cell transcriptomes of the regenerating intestine reveal a revival stem cell. Nature 2019 (PMID 31019301) | Distinct populations of crypt-associated fibroblasts act as signaling hubs to control colon homeostasis. PLoS biology 2020 (PMID 33306673) | Clump sequencing exposes the spatial expression programs of intestinal secretory cell. Nature communications 2021 (PMID 34031373) | Intestinal Tuft-2 cells exert antimicrobial immunity via sensing bacterial metabolite N-undecanoylglycine. Immunity 2022 (PMID 35320705)
